# Erythrocytes, Liver

Organism: Mus musculus
Source: singleCellBase
Tissue: Liver

Markers, PMID 32513687 (1):
- Hbb-bt (hemoglobin, beta adult t chain)

Papers: Hepatocyte-specific TAK1 deficiency drives RIPK9 kinase-dependent inflammation to promote liver fibrosis and hepatocellular carcinoma
